ubiquitin-like protein binding
Candida albicans SC5314, Gene Ontology annotations

Binding to a small conjugating protein such as ubiquitin or a ubiquitin-like protein.

Identifier: GO:0032182
Synonyms: small conjugating protein binding
Parent terms: is a protein binding
Child terms with annotated genes: SUMO binding (1); ubiquitin binding (20)
Aspect: molecular function
Evidence codes: IBA biological aspect of ancestor

Genes annotated directly (1):
- CAALFM_C306800CA (NEDD8 ligase): enables, IBA

Further genes annotated to more specific terms (21):
- BUB3 (Bub3p)
- C4_01720C_A
- CAALFM_C107390WA (uncharacterized protein)
- CAALFM_C112830CA (uncharacterized protein)
- CAALFM_C209710CA (uncharacterized protein)
- CAALFM_C403920WA (uncharacterized protein)
- CAALFM_C406740CA (uncharacterized protein)
- CKS1 (cyclin-dependent protein kinase regulatory subunit)
- CUE5 (ubiquitin-binding protein)
- DOA1 (Doa1p)
- ECS3
- EGD2 (Egd2p)
- GGA2 (phosphatidylinositol 4-phosphate-binding protein)
- GLE2 (RNA export factor)
- NPL4 (Npl4p)
- RAD23 (Rad23p)
- SHP1 (protein phosphatase regulator)
- VPS23 (ubiquitin-binding ESCRT-I subunit protein)
- VPS27 (ESCRT-0 subunit protein)
- VPS28 (ESCRT-I subunit protein)
- VPS36 (ESCRT-II subunit protein)
